microRNA set: acetyltransferase activity
Species: Homo sapiens
Database: miEAA, miRPathDB GO Molecular function mature

microRNAs (5):
hsa-let-7b-5p, hsa-miR-21-5p, hsa-miR-342-5p, hsa-miR-571, hsa-miR-615-3p
